Disease: uveal coloboma-cleft lip and palate-intellectual disability
Species: Rattus norvegicus
Database: Alliance of Genome Resources disease annotations
Description: A syndrome characterized by uveal coloboma and variable degrees of orofacial clefting, intellectual disability, and hearing impairment that has material basis in heterozygous mutation in YAP1 on 11q22.1.
Identifier: DOID:0111249
Synonyms: COB1; coloboma, cleft lip/palate and mental retardation syndrome; coloboma-microphthalmos syndrome; coloboma-microphthalmos syndrome associated with sensorineural hearing loss, hematuria, and cleft lip/palate; ocular coloboma with or without hearing impairment, cleft lip/palate, and/or impaired intellectual development; ocular coloboma with or without hearing impairment, cleft lip/palate, and/or mental retardation
Parent terms: is a autosomal dominant disease; is a sensorineural hearing loss; is a intellectual disability; is a coloboma; is a syndrome; is a cleft palate; is a Hearing Loss; is a cleft lip
Evidence codes: IEA electronic annotation

Associated genes (1):
- Yap1 (Yes1 associated transcriptional regulator): implicated via orthology, IEA based on YAP1 (Hsa)
